# Pendred syndrome

Organism: Rattus norvegicus
Source: Alliance of Genome Resources disease annotations
Evidence codes: IEA electronic annotation

A syndrome characterized by bilateral prelingual sensorineural hearing loss and euthyroid goiter and that has material basis in homozygous or compound heterozygous mutation in the SLC26A4 gene on chromosome 7q.

Associated genes (2):
- Foxi1 (forkhead box I1): implicated via orthology, IEA based on Foxi1 (Mmu)
- Slc26a4 (solute carrier family 26 member 4): implicated via orthology, IEA based on SLC26A4 (Hsa), Slc26a4 (Mmu)

Identifier: DOID:0060744
Synonyms: autosomal recessive sensorineural hearing impairment and goiter; congenital hypothyroidism due to dyshormonogenesis, 2B; deafness with goiter; genetic defect in thyroid hormonogenesis 2B; Goiter-deafness syndrome; PDS
Parent terms: is a autosomal recessive disease; is a familial thyroid dyshormonogenesis; is a sensorineural hearing loss; is a nodular goiter; is a syndrome
